# ribosomal small subunit biogenesis (GO:0042274)

Organism: Homo sapiens
Source: miEAA, GO Annotations indirect mature

microRNAs (522):
hsa-let-7a-3p, hsa-let-7a-5p, hsa-let-7b-3p, hsa-let-7b-5p, hsa-let-7c-5p, hsa-let-7d-5p, hsa-let-7e-5p, hsa-let-7f-1-3p, hsa-let-7f-2-3p, hsa-let-7f-5p, hsa-let-7g-5p, hsa-let-7i-5p, hsa-miR-1-3p, hsa-miR-100-5p, hsa-miR-101-3p, hsa-miR-103a-3p, hsa-miR-103b, hsa-miR-106a-3p, hsa-miR-107, hsa-miR-10a-5p, hsa-miR-10b-3p, hsa-miR-10b-5p, hsa-miR-1185-1-3p, hsa-miR-1185-2-3p, hsa-miR-1200,
hsa-miR-1206, hsa-miR-122-5p, hsa-miR-1224-3p, hsa-miR-1227-3p, hsa-miR-1229-3p, hsa-miR-122b-5p, hsa-miR-1234-3p, hsa-miR-124-3p, hsa-miR-1247-3p, hsa-miR-1248, hsa-miR-1256, hsa-miR-1257, hsa-miR-125a-3p, hsa-miR-125a-5p, hsa-miR-125b-5p, hsa-miR-1260b, hsa-miR-1268a, hsa-miR-1268b, hsa-miR-1277-5p, hsa-miR-1278, hsa-miR-128-3p, hsa-miR-129-5p, hsa-miR-1296-5p, hsa-miR-1297, hsa-miR-1301-3p,
hsa-miR-1303, hsa-miR-1304-3p, hsa-miR-1304-5p, hsa-miR-1306-5p, hsa-miR-1307-3p, hsa-miR-130a-3p, hsa-miR-130b-3p, hsa-miR-130b-5p, hsa-miR-134-5p, hsa-miR-1343-3p, hsa-miR-140-3p, hsa-miR-142-3p, hsa-miR-143-3p, hsa-miR-143-5p, hsa-miR-144-3p, hsa-miR-145-3p, hsa-miR-148a-3p, hsa-miR-149-5p, hsa-miR-150-5p, hsa-miR-153-3p, hsa-miR-155-5p, hsa-miR-15b-5p, hsa-miR-16-1-3p, hsa-miR-16-5p, hsa-miR-17-3p,
hsa-miR-181a-2-3p, hsa-miR-181b-5p, hsa-miR-182-3p, hsa-miR-182-5p, hsa-miR-1827, hsa-miR-184, hsa-miR-186-3p, hsa-miR-186-5p, hsa-miR-18a-3p, hsa-miR-1910-3p, hsa-miR-1915-3p, hsa-miR-192-3p, hsa-miR-193b-3p, hsa-miR-193b-5p, hsa-miR-197-3p, hsa-miR-1976, hsa-miR-19a-5p, hsa-miR-19b-1-5p, hsa-miR-19b-2-5p, hsa-miR-203b-3p, hsa-miR-2052, hsa-miR-21-5p, hsa-miR-2115-3p, hsa-miR-2116-5p, hsa-miR-212-5p,
hsa-miR-216a-3p, hsa-miR-216a-5p, hsa-miR-218-5p, hsa-miR-22-5p, hsa-miR-221-3p, hsa-miR-222-3p, hsa-miR-2276-3p, hsa-miR-23b-3p, hsa-miR-24-3p, hsa-miR-2467-3p, hsa-miR-25-3p, hsa-miR-25-5p, hsa-miR-2682-3p, hsa-miR-2682-5p, hsa-miR-26a-5p, hsa-miR-26b-5p, hsa-miR-27a-3p, hsa-miR-27a-5p, hsa-miR-27b-3p, hsa-miR-296-3p, hsa-miR-300, hsa-miR-301a-3p, hsa-miR-301b-3p, hsa-miR-302c-5p, hsa-miR-3065-3p,
hsa-miR-30a-5p, hsa-miR-30d-5p, hsa-miR-30e-5p, hsa-miR-31-5p, hsa-miR-3116, hsa-miR-3118, hsa-miR-3121-3p, hsa-miR-3125, hsa-miR-3135b, hsa-miR-3143, hsa-miR-3149, hsa-miR-3150b-3p, hsa-miR-3152-3p, hsa-miR-3157-5p, hsa-miR-3159, hsa-miR-3160-3p, hsa-miR-3163, hsa-miR-3164, hsa-miR-3167, hsa-miR-3173-3p, hsa-miR-3174, hsa-miR-3187-3p, hsa-miR-3190-5p, hsa-miR-3194-3p, hsa-miR-3199,
hsa-miR-320a-3p, hsa-miR-328-3p, hsa-miR-331-3p, hsa-miR-33a-3p, hsa-miR-340-5p, hsa-miR-342-3p, hsa-miR-34a-5p, hsa-miR-34b-5p, hsa-miR-3529-3p, hsa-miR-3606-3p, hsa-miR-3613-3p, hsa-miR-3616-3p, hsa-miR-3620-3p, hsa-miR-3622a-5p, hsa-miR-3652, hsa-miR-3654, hsa-miR-365a-5p, hsa-miR-365b-5p, hsa-miR-3666, hsa-miR-3671, hsa-miR-3677-5p, hsa-miR-3681-3p, hsa-miR-3689d, hsa-miR-369-3p, hsa-miR-371b-5p,
hsa-miR-373-5p, hsa-miR-374c-5p, hsa-miR-377-5p, hsa-miR-378a-3p, hsa-miR-378a-5p, hsa-miR-378c, hsa-miR-381-3p, hsa-miR-3916, hsa-miR-3927-3p, hsa-miR-3934-5p, hsa-miR-3937, hsa-miR-3940-5p, hsa-miR-3973, hsa-miR-409-3p, hsa-miR-411-5p, hsa-miR-412-3p, hsa-miR-421, hsa-miR-422a, hsa-miR-423-5p, hsa-miR-425-5p, hsa-miR-4252, hsa-miR-4264, hsa-miR-4269, hsa-miR-4279, hsa-miR-4284,
hsa-miR-4286, hsa-miR-4287, hsa-miR-4295, hsa-miR-4312, hsa-miR-4317, hsa-miR-4318, hsa-miR-4324, hsa-miR-4328, hsa-miR-4423-5p, hsa-miR-4428, hsa-miR-4430, hsa-miR-4433a-3p, hsa-miR-4433a-5p, hsa-miR-4433b-5p, hsa-miR-4435, hsa-miR-4436b-3p, hsa-miR-4438, hsa-miR-4446-5p, hsa-miR-4450, hsa-miR-4451, hsa-miR-4458, hsa-miR-4465, hsa-miR-4468, hsa-miR-4469, hsa-miR-4474-5p,
hsa-miR-4477a, hsa-miR-4484, hsa-miR-4486, hsa-miR-4487, hsa-miR-4490, hsa-miR-4494, hsa-miR-449c-5p, hsa-miR-4500, hsa-miR-4504, hsa-miR-4507, hsa-miR-451b, hsa-miR-452-3p, hsa-miR-452-5p, hsa-miR-4521, hsa-miR-4524a-3p, hsa-miR-4524b-3p, hsa-miR-4528, hsa-miR-4529-5p, hsa-miR-4535, hsa-miR-454-3p, hsa-miR-455-3p, hsa-miR-4632-5p, hsa-miR-4633-5p, hsa-miR-4638-5p, hsa-miR-4642,
hsa-miR-4645-3p, hsa-miR-4646-3p, hsa-miR-4649-3p, hsa-miR-4649-5p, hsa-miR-4654, hsa-miR-4659a-5p, hsa-miR-4659b-5p, hsa-miR-4662a-3p, hsa-miR-4666a-3p, hsa-miR-4668-3p, hsa-miR-4676-3p, hsa-miR-4677-5p, hsa-miR-4680-5p, hsa-miR-4685-3p, hsa-miR-4687-3p, hsa-miR-4693-5p, hsa-miR-4694-5p, hsa-miR-4696, hsa-miR-4701-5p, hsa-miR-4708-5p, hsa-miR-4709-5p, hsa-miR-4715-3p, hsa-miR-4722-3p, hsa-miR-4722-5p, hsa-miR-4726-3p,
hsa-miR-4730, hsa-miR-4735-5p, hsa-miR-4736, hsa-miR-4753-3p, hsa-miR-4755-3p, hsa-miR-4755-5p, hsa-miR-4757-5p, hsa-miR-4763-5p, hsa-miR-4766-3p, hsa-miR-4768-3p, hsa-miR-4768-5p, hsa-miR-4769-5p, hsa-miR-4770, hsa-miR-4771, hsa-miR-4772-3p, hsa-miR-4774-5p, hsa-miR-4775, hsa-miR-4776-3p, hsa-miR-4779, hsa-miR-4781-3p, hsa-miR-4784, hsa-miR-4789-5p, hsa-miR-4793-3p, hsa-miR-4794, hsa-miR-4795-3p,
hsa-miR-4796-3p, hsa-miR-4797-3p, hsa-miR-483-3p, hsa-miR-483-5p, hsa-miR-484, hsa-miR-491-3p, hsa-miR-492, hsa-miR-5001-3p, hsa-miR-5003-3p, hsa-miR-5006-3p, hsa-miR-5008-5p, hsa-miR-500b-3p, hsa-miR-501-5p, hsa-miR-5011-5p, hsa-miR-504-3p, hsa-miR-5047, hsa-miR-505-3p, hsa-miR-508-5p, hsa-miR-5088-3p, hsa-miR-513a-3p, hsa-miR-513c-3p, hsa-miR-514a-3p, hsa-miR-514b-3p, hsa-miR-5186, hsa-miR-5189-3p,
hsa-miR-5193, hsa-miR-5196-3p, hsa-miR-5197-3p, hsa-miR-520d-5p, hsa-miR-520g-3p, hsa-miR-520h, hsa-miR-524-5p, hsa-miR-532-5p, hsa-miR-541-3p, hsa-miR-542-3p, hsa-miR-543, hsa-miR-544a, hsa-miR-544b, hsa-miR-548a-3p, hsa-miR-548ac, hsa-miR-548ae-3p, hsa-miR-548ah-3p, hsa-miR-548aj-3p, hsa-miR-548am-3p, hsa-miR-548aq-3p, hsa-miR-548ar-3p, hsa-miR-548at-5p, hsa-miR-548az-3p, hsa-miR-548bb-3p, hsa-miR-548c-3p,
hsa-miR-548d-3p, hsa-miR-548e-3p, hsa-miR-548f-3p, hsa-miR-548g-3p, hsa-miR-548h-3p, hsa-miR-548j-3p, hsa-miR-548x-3p, hsa-miR-548z, hsa-miR-550b-2-5p, hsa-miR-552-3p, hsa-miR-558, hsa-miR-5582-3p, hsa-miR-5590-5p, hsa-miR-5692a, hsa-miR-5693, hsa-miR-5698, hsa-miR-5702, hsa-miR-585-3p, hsa-miR-586, hsa-miR-588, hsa-miR-590-3p, hsa-miR-593-3p, hsa-miR-598-3p, hsa-miR-607, hsa-miR-6081,
hsa-miR-6086, hsa-miR-6088, hsa-miR-6089, hsa-miR-609, hsa-miR-6134, hsa-miR-615-3p, hsa-miR-616-5p, hsa-miR-619-5p, hsa-miR-622, hsa-miR-625-5p, hsa-miR-627-5p, hsa-miR-640, hsa-miR-644a, hsa-miR-646, hsa-miR-648, hsa-miR-6499-3p, hsa-miR-6501-5p, hsa-miR-6502-3p, hsa-miR-6504-3p, hsa-miR-6509-3p, hsa-miR-6511a-5p, hsa-miR-6512-3p, hsa-miR-6513-3p, hsa-miR-6515-3p, hsa-miR-6516-5p,
hsa-miR-652-3p, hsa-miR-654-5p, hsa-miR-655-3p, hsa-miR-659-5p, hsa-miR-660-3p, hsa-miR-661, hsa-miR-664a-5p, hsa-miR-665, hsa-miR-6715b-5p, hsa-miR-6719-3p, hsa-miR-6720-5p, hsa-miR-6721-5p, hsa-miR-6722-5p, hsa-miR-6727-3p, hsa-miR-6729-5p, hsa-miR-6735-5p, hsa-miR-6736-3p, hsa-miR-6741-3p, hsa-miR-6742-3p, hsa-miR-6744-3p, hsa-miR-6747-3p, hsa-miR-6754-3p, hsa-miR-6755-3p, hsa-miR-6758-3p, hsa-miR-6758-5p,
hsa-miR-6764-5p, hsa-miR-6765-3p, hsa-miR-6765-5p, hsa-miR-6767-3p, hsa-miR-6769a-5p, hsa-miR-6769b-5p, hsa-miR-6778-3p, hsa-miR-6780a-3p, hsa-miR-6781-3p, hsa-miR-6783-3p, hsa-miR-6784-3p, hsa-miR-6787-3p, hsa-miR-6789-3p, hsa-miR-6790-3p, hsa-miR-6791-3p, hsa-miR-6796-3p, hsa-miR-6799-5p, hsa-miR-6804-5p, hsa-miR-6806-5p, hsa-miR-6808-5p, hsa-miR-6809-3p, hsa-miR-6809-5p, hsa-miR-6820-3p, hsa-miR-6821-3p, hsa-miR-6828-5p,
hsa-miR-6829-3p, hsa-miR-6831-5p, hsa-miR-6832-5p, hsa-miR-6833-3p, hsa-miR-6836-3p, hsa-miR-6837-3p, hsa-miR-6840-3p, hsa-miR-6849-3p, hsa-miR-6851-3p, hsa-miR-6851-5p, hsa-miR-6852-5p, hsa-miR-6856-5p, hsa-miR-6859-3p, hsa-miR-6859-5p, hsa-miR-6861-3p, hsa-miR-6862-3p, hsa-miR-6865-3p, hsa-miR-6867-3p, hsa-miR-6869-5p, hsa-miR-6875-3p, hsa-miR-6878-3p, hsa-miR-6879-5p, hsa-miR-6880-5p, hsa-miR-6881-3p, hsa-miR-6882-5p,
hsa-miR-6886-3p, hsa-miR-6888-5p, hsa-miR-6890-3p, hsa-miR-6891-5p, hsa-miR-6893-5p, hsa-miR-7-5p, hsa-miR-7107-5p, hsa-miR-7111-3p, hsa-miR-7151-3p, hsa-miR-7156-3p, hsa-miR-7158-3p, hsa-miR-7160-5p, hsa-miR-7162-3p, hsa-miR-744-3p, hsa-miR-744-5p, hsa-miR-764, hsa-miR-766-3p, hsa-miR-7703, hsa-miR-7843-5p, hsa-miR-7847-3p, hsa-miR-7974, hsa-miR-8052, hsa-miR-8053, hsa-miR-8055, hsa-miR-8062,
hsa-miR-8081, hsa-miR-8086, hsa-miR-8087, hsa-miR-874-5p, hsa-miR-876-5p, hsa-miR-877-3p, hsa-miR-877-5p, hsa-miR-892a, hsa-miR-892c-3p, hsa-miR-92a-2-5p, hsa-miR-92a-3p, hsa-miR-92b-3p, hsa-miR-93-3p, hsa-miR-93-5p, hsa-miR-935, hsa-miR-937-5p, hsa-miR-939-3p, hsa-miR-940, hsa-miR-941, hsa-miR-98-3p, hsa-miR-98-5p, hsa-miR-99a-5p
